Organism: Homo sapiens
Source: Probes & Drugs

Targets (6):
- CA1 (carbonic anhydrase 1): biochemical pActivity 6.78
- CA14 (carbonic anhydrase 14): biochemical pActivity 7.23
- CA7 (carbonic anhydrase 7): biochemical pActivity 8.4
- CA12 (carbonic anhydrase 12): biochemical pActivity 6.99
- CA2 (carbonic anhydrase 2): biochemical pActivity 7.3
- CA4 (carbonic anhydrase 4): biochemical pActivity 6.37

Compound: Benzothiazole-2-sulfonic acid amide
